monoterpene biosynthetic process
Arabidopsis thaliana, Gene Ontology annotations

The chemical reactions and pathways resulting in the formation of monoterpenes, terpenes with a C10 structure.

Identifier: GO:0043693
Synonyms: monoterpene biosynthesis
Parent terms: is a monoterpene metabolic process; is a terpene biosynthetic process
Aspect: biological process
Evidence codes: IDA direct assay; IMP mutant phenotype

Genes annotated directly (4):
- AT3G25810 (Terpenoid cyclases/Protein prenyltransferases superfamily protein): acts upstream of or within, IDA PMID:12566586
- GGPS1 (geranylgeranyl pyrophosphate synthase 1): acts upstream of or within, IMP PMID:25958235
- GGR (geranylgeranyl reductase): acts upstream of or within, IMP PMID:25958235
- TPS14 (terpene synthase 14): acts upstream of or within, IDA PMID:12566586
